GO term: intrinsic apoptotic signaling pathway in response to oxidative stress
Species: Bos taurus
Database: Gene Ontology annotations
Description: The series of molecular signals in which an intracellular signal is conveyed to trigger the apoptotic death of a cell. The pathway is induced in response to oxidative stress, a state often resulting from exposure to high levels of reactive oxygen species, and ends when the execution phase of apoptosis is triggered.
Identifier: GO:0008631
Synonyms: oxidative stress-induced intrinsic apoptotic signaling pathway
Parent terms: is a intrinsic apoptotic signaling pathway
Child terms with annotated genes: neuron intrinsic apoptotic signaling pathway in response to oxidative stress (1)
Aspect: biological process
Evidence codes: IBA biological aspect of ancestor; IEA electronic annotation; ISS sequence or structural similarity

Genes annotated directly (3):
- GSKIP (GSK3B interacting protein): involved in, ISS
- MAP3K5 (mitogen-activated protein kinase kinase kinase 5): involved in, IBA
- UACA (uveal autoantigen with coiled-coil domains and ankyrin repeats): involved in, IBA

Genes annotated directly: involved in, IEA (5):
CYP1B1, ZNF622, PDK1, ARL6IP5, STK24

Further genes annotated to more specific terms (1):
DAXX
